CST complex
Macaca mulatta, Gene Ontology annotations

A complex formed by the association of Cdc13 (CTC1 in mammals) with Stn1 in yeast (OBFC1 in mammals) and Ten1 protein (also TEN1 in mammals) with single-stranded telomeric DNA. The CST complex plays a role in telomere protection.

Identifier: GO:1990879
Parent terms: is a nuclear telomere cap complex
Aspect: cellular component
Evidence codes: IBA biological aspect of ancestor; IEA electronic annotation

Genes annotated directly (4):
- CDK3 (cyclin dependent kinase 3): part of, IBA; IEA
- CTC1 (CST telomere replication complex component 1): part of, IBA; IEA
- STN1 (STN1 subunit of CST complex): part of, IEA; IBA
- TEN1 (TEN1 subunit of CST complex): part of, IEA
